Organism: Homo sapiens
Source: Gene Ontology annotations
Aspect: cellular component
Evidence codes: IDA direct assay; IEA electronic annotation

Genes annotated directly (12):
- ELANE (elastase, neutrophil expressed): is active in, IDA PMID:20974816 | located in, IDA PMID:25066128
- GNS (glucosamine (N-acetyl)-6-sulfatase): located in, IDA PMID:15595925
- STX3 (syntaxin 3): located in, IDA PMID:18588921
- MPO (myeloperoxidase): is active in, IDA PMID:6095812; IDA PMID:6192815 | located in, IDA PMID:25066128; IDA (part of neutrophil) PMID:2981589
- ANXA11 (annexin A11): located in, IDA (part of mature neutrophil) PMID:9188810
- STXBP2 (syntaxin binding protein 2): located in, IDA PMID:18588921
- HEXA (hexosaminidase subunit alpha): located in, IDA (part of neutrophil) PMID:25645918; IEA
- SNAP23 (synaptosome associated protein 23): located in, IDA PMID:18588921
- STX7 (syntaxin 7): located in, IDA PMID:20170677
- HEXB (hexosaminidase subunit beta): located in, IDA (part of neutrophil) PMID:25645918; IEA
- DEFA4 (defensin alpha 4): located in, IDA (part of neutrophil) PMID:2500436
- AZU1 (azurocidin 1): located in, IDA PMID:11861296

Shown not to apply (1):
- OLFM4 (olfactomedin 4): located in, IDA PMID:23922742

Further genes annotated to more specific terms (142):
ADA2, PLAC8, GCA, S100A7, PRSS2, MAGT1, ACTR2, ANXA2, FUCA2, VAMP8, ATP6V0C, PYCARD, PA2G4, GGH, PADI2, CD63, PSMD1, MAPK1, GLB1, FTL, CD68, FRK, BST2, ORM2, DEFA3,
ARL8A, FUCA1, TOM1, PRTN3, CREG1, CYB5R3, SLCO4C1, TUBB4B, CCT8, TUBB, LAMP1, TMEM179B, FPR1, RAB3D, PIGR, TXNDC5, CPNE3, ARSA, C3, HRNR, SYNGR1, LPCAT1, RAB37, ACTR10, CCT2,
ARHGAP45, RNASE3, C6orf120, IRAG2, DDOST, IST1, ABCA13, SDCBP, PRCP, CMTM6, FAF2, RAB5C, GUSB, STK11IP, AGA, PSAP, TOLLIP, IMPDH1, MNDA, CPNE1, NPC2, HEBP2, LAMP2, PTGES2, PRDX6,
NHLRC3, GALNS, DPP7, MGST1, VAPA, VAMP7, GLIPR1, TRAPPC1, CAP1, CKAP4, GAA, STOM, SERPINB3, CEACAM6, HLA-H, ATP8A1, NFAM1, LYZ, FABP5, ATP11B, BPI, DYNC1H1, C3AR1, ACLY, CDC50A,
LAMTOR1, ARSB, CTSG, GRN, RAP1B, NAPRT, PRKCD, GDI2, UNC13D, PSEN1, DSN1, NCSTN, ARG1, RNASE2, VNN1, B4GALT1, PRSS57, MANBA, SURF4, VAT1, MAN2B1, CEACAM8, VCP, ACP3, RNASET2,
PYGB, GLA, DNAJC5, BRI3, TTR, SERPINA3, RETN, CPPED1, SNAP29, DNAJC13, CTSC, NDUFC2, RAB44, GM2A, CTSA, DEFA1, DNAJC3

GO term: azurophil granule
Primary lysosomal granule readily stainable with a Romanowsky stain.
Identifier: GO:0042582
Synonyms: primary granule
Parent terms: is a primary lysosome; is a secretory granule
Child terms with annotated genes: azurophil granule membrane (58); azurophil granule lumen (90)
